Bone Marrow-L1-CD4 T
Homo sapiens, Enrichr library Azimuth 2023

Set type: marker genes of a cell type
Resource: https://azimuth.hubmapconsortium.org/

Genes (9):
- CD27 (CD27 molecule)
- CD3D (CD3 delta subunit of T-cell receptor complex)
- CD3E (CD3 epsilon subunit of T-cell receptor complex)
- CD3G (CD3 gamma subunit of T-cell receptor complex)
- IL7R (interleukin 7 receptor)
- LEF1 (lymphoid enhancer binding factor 1)
- LEPROTL1 (leptin receptor overlapping transcript like 1)
- LTB (lymphotoxin beta)
- TCF7 (transcription factor 7)
